Set: HBP1
Species: Homo sapiens
Database: Harmonizome dataset MSigDB Cancer Gene Co-expression Modules
Description: HMG-box transcription factor 1.  (NCBI Entrez Gene Database, 26959)
Link: http://www.broadinstitute.org/gsea/msigdb/cards/GCM_HBP1
Set type: co-expressed gene
Association: gene-gene associations by co-expression of genes across collections of microarray samples
Measurement: gene expression by microarray or RNA-seq

Genes (69):
- COMMD9 (COMM domain containing 9)
- RPL7L1 (ribosomal protein L7 like 1)
- ZCCHC8 (zinc finger CCHC-type containing 8)
- TARDBP (TAR DNA binding protein)
- PHACTR4 (phosphatase and actin regulator 4)
- HNRNPR (heterogeneous nuclear ribonucleoprotein R)
- GTPBP1 (GTP binding protein 1)
- LAMTOR3 (late endosomal/lysosomal adaptor, MAPK and MTOR activator 3)
- MRPL45 (mitochondrial ribosomal protein L45)
- ARID4B (AT-rich interaction domain 4B)
- RAB9A (RAB9A, member RAS oncogene family)
- SNRNP200 (small nuclear ribonucleoprotein U5 subunit 200)
- TARS1 (threonyl-tRNA synthetase 1)
- KHDC4 (KH domain containing 4, pre-mRNA splicing factor)
- RRN3 (RNA polymerase I transcription factor RRN3)
- FNBP4 (formin binding protein 4)
- PIP4P1 (phosphatidylinositol-4,5-bisphosphate 4-phosphatase 1)
- DHX36 (DEAH-box helicase 36)
- CUL5 (cullin 5)
- ZFAND5 (zinc finger AN1-type containing 5)
- USP47 (ubiquitin specific peptidase 47)
- ARID1A (AT-rich interaction domain 1A)
- CHTOP (chromatin target of PRMT1)
- HBP1 (HMG-box transcription factor 1)
- SCAF8 (SR-related CTD associated factor 8)
- ZC3H14 (zinc finger CCCH-type containing 14)
- C1orf52 (chromosome 1 open reading frame 52)
- SLAIN2 (SLAIN family member 2)
- SF3B4 (splicing factor 3b subunit 4)
- MED17 (mediator complex subunit 17)
- RANBP9 (RAN binding protein 9)
- TCERG1 (transcription elongation regulator 1)
- YTHDF3 (YTH N6-methyladenosine RNA binding protein F3)
- USPL1 (ubiquitin specific peptidase like 1)
- SAP130 (Sin3A associated protein 130)
- ACTR10 (actin related protein 10)
- MAP3K2 (mitogen-activated protein kinase kinase kinase 2)
- KANSL3 (KAT8 regulatory NSL complex subunit 3)
- PRPF8 (pre-mRNA processing factor 8)
- LTAP1 (lipid transport auxiliary protein 1)
- RNASEK (ribonuclease K)
- PCF11 (PCF11 cleavage and polyadenylation factor subunit)
- MTDH (metadherin)
- HECTD1 (HECT domain E3 ubiquitin protein ligase 1)
- ZBTB33 (zinc finger and BTB domain containing 33)
- TBC1D23 (TBC1 domain family member 23)
- JKAMP (JNK1/MAPK8 associated membrane protein)
- COPS6 (COP9 signalosome subunit 6)
- HNRNPH3 (heterogeneous nuclear ribonucleoprotein H3)
- COPS2 (COP9 signalosome subunit 2)
- OLA1 (Obg like ATPase 1)
- MKRN1 (makorin ring finger protein 1)
- SENP7 (SUMO specific peptidase 7)
- BTF3L4 (basic transcription factor 3 like 4)
- MARCHF7 (membrane associated ring-CH-type finger 7)
- PCNP (PEST proteolytic signal containing nuclear protein)
- NAA30 (N-alpha-acetyltransferase 30, NatC catalytic subunit)
- LUC7L2 (LUC7 like 2, pre-mRNA splicing factor)
- ZNF644 (zinc finger protein 644)
- FOXJ3 (forkhead box J3)
- PPIL4 (peptidylprolyl isomerase like 4)
- IRF2BP2 (interferon regulatory factor 2 binding protein 2)
- SLC71A1 (solute carrier family 71 member 1)
- RBM25 (RNA binding motif protein 25)
- TAB2 (TGF-beta activated kinase 1 (MAP3K7) binding protein 2)
- ZNF212 (zinc finger protein 212)
- PPM1B (protein phosphatase, Mg2+/Mn2+ dependent 1B)
- KLHDC2 (kelch domain containing 2)
- PRKRA (protein activator of interferon induced protein kinase EIF2AK2)
